Organism: Homo sapiens
Source: GenCC gene-disease validity submissions

Genes (1):
- TAF4B (TATA-box binding protein associated factor 4b): limited (autosomal recessive, Labcorp Genetics (formerly Invitae)) PMID:15774719 PMID:24431330

Disease: spermatogenic failure 13
Identifier: MONDO:0014365
